GO term: glycine N-methyltransferase activity
Species: Canis lupus familiaris
Database: Gene Ontology annotations
Description: Catalysis of the reaction: S-adenosyl-L-methionine + glycine = S-adenosyl-L-homocysteine + sarcosine.
Identifier: GO:0017174
Parent terms: is a N-methyltransferase activity; is a S-adenosylmethionine-dependent methyltransferase activity
Aspect: molecular function
Evidence codes: IEA electronic annotation

Genes annotated directly (1):
- GNMT (glycine N-methyltransferase): enables, IEA
